VTA1 (Homo sapiens): relations recorded in curated interaction databases

VTA1 interacts with ACACA (BioGRID) [PMID 35831314]; ADRM1 (BioGRID) [PMID 35831314]; AHCY (IntAct) [PMID 28877994]; APP (BioGRID) [PMID 21832049]; ATP6V1C1 (BioGRID) [PMID 22863883]; BAP1 (BioGRID) [PMID 35446349]; BEX3 (BioGRID/HPRD) [PMID 16777077, 21988832]; BRD8 (BioGRID) [PMID 35831314]; C4orf3 (BioGRID) [PMID 33961781]; CAD (BioGRID) [PMID 35831314]; CBS (IntAct/BioGRID/HPRD) [PMID 16189514, 31515488]; CCNC (IntAct/BioGRID) [PMID 32296183]; CCNF (BioGRID) [PMID 33729478]; CDK4 (IntAct/BioGRID/HPRD) [PMID 16189514]; CFTR (IntAct) [PMID 36012204]; CGAS (BioGRID) [PMID 30471916]; CHMP1A (IntAct/BioGRID) [PMID 32296183, 33961781]; CHMP1B (IntAct/BioGRID) [PMID 32296183, 33961781]; CHMP2A (IntAct/BioGRID) [PMID 21543490, 28514442, 33961781]; CHMP2B (BioGRID) [PMID 33961781]; CHMP3 (BioGRID) [PMID 21543490, 33961781]; CHMP4A (BioGRID) [PMID 33961781]; CHMP4B (BioGRID) [PMID 33961781]; CHMP5 (IntAct/BioGRID) [PMID 16730941, 17261583, 21543490, 28514442, 33961781]; CLTA (BioGRID) [PMID 35271311].
VTA1 interacts with CNDP2 (BioGRID) [PMID 35831314]; CPXCR1 (BioGRID) [PMID 33961781]; CTTN (IntAct/BioGRID) [PMID 22863883, 28877994]; CUL4A (BioGRID) [PMID 32235678]; DARS1 (BioGRID) [PMID 26344197]; DERL2 (BioGRID) [PMID 33961781]; DIAPH3 (BioGRID) [PMID 33961781]; DLD (BioGRID) [PMID 26344197]; DPPA2 (IntAct/BioGRID/HPRD) [PMID 16189514]; E2F1 (IntAct) [PMID 34591642]; ELAVL1 (BioGRID) [PMID 19322201]; ERBB3 (IntAct/BioGRID) [PMID 31980649]; FBXO32 (BioGRID) [PMID 33462405]; FLCN (BioGRID) [PMID 33961781]; FNIP1 (BioGRID) [PMID 33961781]; FNIP2 (BioGRID) [PMID 33961781]; FOXA1 (BioGRID) [PMID 30572598]; FSD1 (IntAct/BioGRID) [PMID 26186194, 28514442]; GAPVD1 (BioGRID) [PMID 35831314]; GOPC (BioGRID) [PMID 35831314]; GSK3A (IntAct/BioGRID) [PMID 20368287]; GSK3B (IntAct/BioGRID) [PMID 20368287]; HDAC1 (BioGRID) [PMID 35831314]; HSPH1 (BioGRID) [PMID 35831314]; INS (BioGRID) [PMID 32457219].
VTA1 interacts with IST1 (BioGRID) [PMID 33961781]; IVNS1ABP (BioGRID) [PMID 35831314]; KCTD13 (IntAct/BioGRID/HPRD) [PMID 16189514]; KLHL12 (IntAct/BioGRID/HPRD) [PMID 16189514]; LRPPRC (BioGRID) [PMID 35831314]; LRRK2 (IntAct) [PMID 31046837]; LYST (BioGRID) [PMID 11984006]; LZTR1 (BioGRID) [PMID 30442762]; MAGEA11 (IntAct/BioGRID/HPRD) [PMID 16189514]; MAPK3 (BioGRID) [PMID 26344197]; MAPT (IntAct) [PMID 35063084]; MBD2 (BioGRID) [PMID 35831314]; MBIP (IntAct/BioGRID/HPRD) [PMID 16189514]; MCM2 (BioGRID) [PMID 35831314]; MCM6 (BioGRID) [PMID 35831314]; MCM7 (BioGRID) [PMID 35831314]; ME1 (BioGRID) [PMID 22863883]; MYC (BioGRID) [PMID 29467282]; MYH10 (BioGRID) [PMID 35831314]; MYH9 (BioGRID) [PMID 35831314]; MYL12A (BioGRID) [PMID 35831314]; NAPA (IntAct) [PMID 28877994]; NAPG (IntAct) [PMID 28877994]; NBR1 (IntAct/BioGRID/HPRD) [PMID 16189514]; NCAPD2 (BioGRID) [PMID 35831314].
VTA1 interacts with NCAPG (BioGRID) [PMID 35831314]; NECAB2 (BioGRID/HPRD) [PMID 16189514]; NF2 (BioGRID) [PMID 26549023]; NTRK1 (BioGRID) [PMID 25921289]; PHF23 (BioGRID) [PMID 35831314]; PHGDH (IntAct) [PMID 28877994]; PLEKHA7 (IntAct) [PMID 28877994]; POLR1A (BioGRID) [PMID 35831314]; PPP2R1A (BioGRID) [PMID 35831314]; PPP2R2A (BioGRID) [PMID 35831314]; PPP6R3 (BioGRID) [PMID 35831314]; PRKAR2A (BioGRID) [PMID 35831314]; PRKN (BioGRID) [PMID 35256949, 35987950]; PRMT3 (BioGRID) [PMID 35831314]; PRMT5 (BioGRID) [PMID 35831314]; PSMA3 (BioGRID) [PMID 35831314]; PSMB6 (BioGRID) [PMID 35831314]; PSMC1 (BioGRID) [PMID 35831314]; PSMC2 (BioGRID) [PMID 35831314]; PSMC3 (BioGRID) [PMID 35831314]; PSMC4 (BioGRID) [PMID 35831314]; PSMC5 (BioGRID) [PMID 35831314]; PSMC6 (BioGRID) [PMID 35831314]; PSMD1 (BioGRID) [PMID 35831314]; PSMD11 (BioGRID) [PMID 35831314].
VTA1 interacts with PSMD13 (BioGRID) [PMID 35831314]; PSMD2 (BioGRID) [PMID 35831314]; PSMD3 (BioGRID) [PMID 35831314]; RABAC1 (IntAct/BioGRID/HPRD) [PMID 16189514]; RCOR1 (BioGRID) [PMID 35831314]; RHOT2 (BioGRID) [PMID 32877691]; RPIA (IntAct/BioGRID/HPRD) [PMID 16189514]; RPN1 (IntAct) [PMID 28877994]; RPRD1B (IntAct) [PMID 28877994]; RPSA (IntAct) [PMID 28877994]; RRBP1 (IntAct) [PMID 28877994]; RSPRY1 (IntAct) [PMID 28877994]; SAFB (IntAct) [PMID 28877994]; SDC4 (IntAct) [PMID 28877994]; SEC13 (IntAct) [PMID 28877994]; SEC23A (IntAct) [PMID 28877994]; SEC23B (IntAct) [PMID 28877994]; SEC24C (IntAct) [PMID 28877994]; SEH1L (IntAct) [PMID 28877994]; SEMA7A (IntAct) [PMID 28877994]; SEPHS1 (IntAct) [PMID 28877994]; SEPTIN2 (IntAct) [PMID 28877994]; SEPTIN7 (IntAct) [PMID 28877994]; SERBP1 (BioGRID) [PMID 33961781]; SERPINH1 (IntAct) [PMID 28877994].
VTA1 interacts with SET (IntAct) [PMID 28877994]; SETD1A (IntAct) [PMID 28877994]; SF1 (IntAct) [PMID 28877994]; SF3B2 (BioGRID) [PMID 35831314]; SFPQ (IntAct) [PMID 28877994]; SGF29 (IntAct) [PMID 28877994]; SGTA (IntAct) [PMID 28877994]; SH3GL1 (IntAct) [PMID 28877994]; SH3KBP1 (IntAct) [PMID 28877994]; SHKBP1 (IntAct) [PMID 28877994]; SIPA1L3 (IntAct) [PMID 28877994]; SLBP (IntAct) [PMID 28877994]; SLC4A1AP (BioGRID) [PMID 35831314]; SMC1A (BioGRID) [PMID 35831314]; SMC2 (BioGRID) [PMID 35831314]; SMC4 (BioGRID) [PMID 35831314]; SMN1 (IntAct) [PMID 28877994]; SMN2 (IntAct) [PMID 28877994]; SMTN (IntAct) [PMID 28877994]; SNRNP70 (IntAct) [PMID 28877994]; SNRPD2 (BioGRID) [PMID 35831314]; SNW1 (IntAct) [PMID 28877994]; SNX9 (IntAct) [PMID 28877994]; SORBS1 (IntAct) [PMID 28877994]; SORBS2 (IntAct) [PMID 28877994].
VTA1 interacts with SPAG9 (BioGRID) [PMID 35831314]; SPAST (IntAct/BioGRID) [PMID 28514442]; SPINT1 (IntAct) [PMID 28877994]; SPTAN1 (IntAct) [PMID 28877994]; SPTBN1 (IntAct) [PMID 28877994]; SQSTM1 (IntAct) [PMID 28877994]; SRC (IntAct) [PMID 28877994]; SRPK1 (BioGRID) [PMID 35831314]; SRRM2 (IntAct) [PMID 28877994]; SRRT (IntAct) [PMID 28877994]; SSR1 (IntAct) [PMID 28877994]; STMN4 (IntAct/BioGRID) [PMID 28514442, 33961781]; STOML2 (IntAct) [PMID 28877994]; STON2 (IntAct) [PMID 28877994]; SWSAP1 (IntAct) [PMID 31665741]; SYT6 (BioGRID) [PMID 33961781]; TBCK (IntAct/BioGRID) [PMID 32707033]; TEAD4 (IntAct/BioGRID) [PMID 26186194, 28514442, 32296183]; TGM2 (BioGRID) [PMID 35831314]; TOLLIP (BioGRID) [PMID 33545068]; TRAF6 (IntAct) [PMID 17353931]; TRIM28 (BioGRID) [PMID 29955894]; TRIM67 (BioGRID) [PMID 36215168]; UBXN1 (BioGRID) [PMID 22939629]; VCAM1 (IntAct/BioGRID) [PMID 19738201, 22623428].
VTA1 interacts with VPS4A (IntAct/BioGRID) [PMID 20164219, 26186194, 28514442, 33961781]; VPS4B (IntAct/BioGRID) [PMID 26186194, 28514442]; WDR5 (BioGRID) [PMID 33022573]; XPC (BioGRID) [PMID 35831314]; XPNPEP1 (BioGRID) [PMID 22939629, 26344197]; XRCC5 (BioGRID) [PMID 35831314]; ZBTB16 (IntAct/BioGRID/HPRD) [PMID 16189514, 32296183]; ZFYVE19 (BioGRID) [PMID 33961781]; ZNF215 (BioGRID) [PMID 33961781]; ZNRD2 (IntAct/BioGRID/HPRD) [PMID 16189514]; ZRANB1 (BioGRID) [PMID 35944360].